# phylloquinone biosynthetic process

Organism: Arabidopsis thaliana
Source: Gene Ontology annotations
Aspect: biological process
Evidence codes: IBA biological aspect of ancestor; IDA direct assay; IEA electronic annotation; IMP mutant phenotype; TAS traceable author statement

The chemical reactions and pathways resulting in the formation of phylloquinone, vitamin K1, a quinone-derived compound synthesized by green plants.

Genes annotated directly (10):
- AAE14 (acyl-activating enzyme 14): acts upstream of or within, IMP PMID:18208520
- ABC4 (UbiA prenyltransferase family protein): acts upstream of or within, IMP PMID:15686525 | involved in, IEA; IBA
- DHNAT1 (Thioesterase superfamily protein): acts upstream of or within, IMP PMID:22372525 | involved in, IBA; IEA
- DHNAT2 (Thioesterase superfamily protein): acts upstream of or within, IMP PMID:22372525 | involved in, IBA; IEA
- ECHID (enoyl-CoA hydratase/isomerase D): involved in, TAS PMID:20150517
- EDS16 (ADC synthase superfamily protein): acts upstream of or within, IMP PMID:16617180; IMP PMID:18451262 | involved in, IBA; IEA
- ICS2 (isochorismate synthase 2): acts upstream of or within, IMP PMID:16617180; IMP PMID:18451262 | involved in, IBA; IEA
- MENG (S-adenosyl-L-methionine-dependent methyltransferases superfamily protein): acts upstream of or within, IMP PMID:17082184 | involved in, IEA
- NDC1 (NAD(P)H dehydrogenase C1): acts upstream of or within, IDA PMID:26023160 | involved in, IBA
- PHYLLO (2-oxoglutarate decarboxylase/hydro-lyase/magnesium ion-binding protein): acts upstream of or within, IMP PMID:16617180 | involved in, IBA

Identifier: GO:0042372
Synonyms: phylloquinone anabolism; phylloquinone biosynthesis; phylloquinone formation; phylloquinone synthesis; phytomenadione biosynthesis; phytomenadione biosynthetic process
Parent terms: is a vitamin K biosynthetic process
